increased natural killer cell mediated cytotoxicity
Mus musculus (genes given as human orthologs), Harmonizome dataset MPO Gene-Phenotype Associations

increased ability of directed killing of a target cell by a natural killer cell through the release of granules containing cytotoxic mediators or through the engagement of death receptors (Mammalian Phenotype Ontology, MP_0003080)

Link: http://www.informatics.jax.org/searches/Phat.cgi?id=MP:0003080
Set type: phenotype
Association: gene-phenotype associations from phenotyping studies of knockout mice
Measurement: association by various assays depending on phenotype

Genes (8):
- CD244 (CD244 molecule)
- CD247 (CD247 molecule)
- CLNK (cytokine dependent hematopoietic cell linker)
- RAG2 (recombination activating 2)
- RHBDD3 (rhomboid domain containing 3)
- SH2D1B (SH2 domain containing 1B)
- TBX21 (T-box transcription factor 21)
- TYROBP (transmembrane immune signaling adaptor TYROBP)
